# developmental and epileptic encephalopathy 63

Organism: Mus musculus
Source: Alliance of Genome Resources disease annotations
Evidence codes: IEA electronic annotation

A developmental and epileptic encephalopathy characterized by onset in the first months to years of life of refractory infantile spasms and myoclonic seizures and evere to profound developmental delay that has material basis in homozygous or compound heterozygous mutation in the CPLX1 gene on chromosome 4p16.

Associated genes (1):
- Cplx1 (complexin 1): implicated via orthology, IEA based on CPLX1 (Hsa)

Identifier: DOID:0080426
Synonyms: CPLX1-RELATED CONDITION; DEE63; early infantile epileptic encephalopathy 63; EIEE63
Parent terms: is a early infantile epileptic encephalopathy; is a autosomal recessive disease; is a developmental and epileptic encephalopathy
